Organism: Danio rerio
Source: Alliance of Genome Resources disease annotations
Evidence codes: IEA electronic annotation

Associated genes (1):
- nme9 (NME/NM23 family member 9): implicated via orthology, IEA based on NME8 (Hsa)

Disease: primary ciliary dyskinesia 6
A primary ciliary dyskinesia that is characterized by partial outer dynein arm defect and has material basis in mutation in the TXNDC3 gene on the chromosome 7p14.1.
Identifier: DOID:0110606
Synonyms: CILD6
Parent terms: is a primary ciliary dyskinesia
